Organism: Dictyostelium discoideum
Source: Gene Ontology annotations
Aspect: biological process
Further genes annotated only to more specific terms: 427
Evidence codes: IEA electronic annotation

Genes annotated directly (1):
- rabZ (Rab GTPase): involved in, IEA

GO term: establishment of localization in cell
Any process, occurring in a cell, that localizes a substance or cellular component. This may occur via movement, tethering or selective degradation.
Identifier: GO:0051649
Synonyms: establishment of localisation in cell
Parent terms: is a establishment of localization; part of cellular localization
Child terms with annotated genes: intracellular transport (418); protein insertion into mitochondrial membrane (8); establishment of spindle localization (3); establishment of vesicle localization (7)
